Organism: Homo sapiens
Source: Human Phenotype Ontology gene annotations

Genes with this phenotype in their diseases (85):
- ABCG8 (ATP binding cassette subfamily G member 8): sitosterolemia 1 (OMIM:210250, 1/1)
- ACAD9 (acyl-CoA dehydrogenase family member 9): Acyl-CoA dehydrogenase 9 deficiency (ORPHA:99901, frequent)
- AIFM1 (apoptosis inducing factor mitochondria associated 1): Charcot-Marie-Tooth disease X-linked recessive 4 (OMIM:310490, 2/2)
- AKR1D1 (aldo-keto reductase family 1 member D1): Congenital bile acid synthesis defect type 2 (ORPHA:79303, frequent)
- ALDOA (aldolase, fructose-bisphosphate A): glycogen storage disease due to aldolase A deficiency (OMIM:611881, 1/1)
- ALK (ALK receptor tyrosine kinase): Neuroblastoma (ORPHA:635, occasional)
- BCL2 (BCL2 apoptosis regulator): Follicular lymphoma (ORPHA:545, occasional)
- BCL6 (BCL6 transcription repressor): Follicular lymphoma (ORPHA:545, occasional)
- CALR (calreticulin): Primary myelofibrosis (ORPHA:824, very rare)
- CAV3 (caveolin 3): distal myopathy Tateyama type (OMIM:614321, 1/1)
- CBLIF (cobalamin binding intrinsic factor): hereditary intrinsic factor deficiency (OMIM:261000, 1/1)
- CD46 (CD46 molecule): HELLP syndrome (ORPHA:244242, occasional)
- CDAN1 (codanin 1): anemia, congenital dyserythropoietic, type 1a (OMIM:224120, 1/1)
- CFH (complement factor H): HELLP syndrome (ORPHA:244242, occasional)
- CFI (complement factor I): HELLP syndrome (ORPHA:244242, occasional)
- CHEK2 (checkpoint kinase 2): Osteosarcoma (ORPHA:668, frequent)
- CPT2 (carnitine palmitoyltransferase 2): Carnitine Palmitoyltransferase II Deficiency, Infantile (OMIM:600649, 1/1)
- DHFR (dihydrofolate reductase): constitutional megaloblastic anemia with severe neurologic disease (OMIM:613839, 1/3)
- FLI1 (Fli-1 proto-oncogene, ETS transcription factor): Peripheral primitive neuroectodermal tumor (ORPHA:370348, very rare)
- GAA (alpha glucosidase): glycogen storage disease II (OMIM:232300, 1/1); Glycogen storage disease due to acid maltase deficiency, infantile onset (ORPHA:308552, very frequent)
- GCLC (glutamate-cysteine ligase catalytic subunit): gamma-glutamylcysteine synthetase deficiency (OMIM:230450, 1/1)
- GPI (glucose-6-phosphate isomerase): Hemolytic anemia due to glucophosphate isomerase deficiency (ORPHA:712, frequent)
- HACE1 (HECT domain and ankyrin repeat containing E3 ubiquitin protein ligase 1): Neuroblastoma (ORPHA:635, occasional)
- HBB (hemoglobin subunit beta): Sickle cell anemia (ORPHA:232, occasional)
- HELLPAR (HELLP associated long non-coding RNA): HELLP syndrome (ORPHA:244242, occasional)
- HLA-DRB1 (major histocompatibility complex, class II, DR beta 1): Autoimmune pulmonary alveolar proteinosis (ORPHA:747, frequent); Follicular lymphoma (ORPHA:545, occasional)
- HMGCS2 (3-hydroxy-3-methylglutaryl-CoA synthase 2): 3-hydroxy-3-methylglutaryl-CoA synthase deficiency (OMIM:605911, 1/1)
- HMOX1 (heme oxygenase 1): heme oxygenase 1 deficiency (OMIM:614034, 1/1); Heme oxygenase-1 deficiency (ORPHA:562509, frequent)
- IGH (immunoglobulin heavy locus): Follicular lymphoma (ORPHA:545, occasional)
- IL27RA (interleukin 27 receptor subunit alpha): Immunodeficiency 134 (Epstein-Barr virus-specific) (OMIM:621405, 2/2)
- IRAK1 (interleukin 1 receptor associated kinase 1): Pediatric systemic lupus erythematosus (ORPHA:93552, frequent)
- JAK2 (Janus kinase 2): Primary myelofibrosis (ORPHA:824, very rare)
- KCNN4 (potassium calcium-activated channel subfamily N member 4): Dehydrated hereditary stomatocytosis (ORPHA:3202, frequent)
- KIF23 (kinesin family member 23): congenital dyserythropoietic anemia type 3 (OMIM:105600, 25/25)
- KLF1 (KLF transcription factor 1): anemia, congenital dyserythropoietic, type IVa (OMIM:613673, 1/1)
- KY (kyphoscoliosis peptidase): myofibrillar myopathy 7 (OMIM:617114, 1/1)
- LARGE1 (LARGE xylosyl- and glucuronyltransferase 1): muscular dystrophy-dystroglycanopathy (congenital with brain and eye anomalies), type A6 (OMIM:613154, 1/2)
- LIN28B (lin-28 RNA binding posttranscriptional regulator B): Neuroblastoma (ORPHA:635, occasional)
- LIPA (lipase A, lysosomal acid type): lysosomal acid lipase deficiency (OMIM:278000, 1/4)
- LMO1 (LIM domain only 1): Neuroblastoma (ORPHA:635, occasional)
- LPIN1 (lipin 1): myoglobinuria, acute recurrent, autosomal recessive (OMIM:268200, 3/3); Genetic recurrent myoglobinuria (ORPHA:99845, frequent)
- LYST (lysosomal trafficking regulator): Chédiak-Higashi syndrome (ORPHA:167, occasional)
- MLIP (muscular LMNA interacting protein): myopathy with myalgia, increased serum creatine kinase, and with or without episodic rhabdomyolysis 1 (OMIM:620138, 1/1)
- MPL (MPL proto-oncogene, thrombopoietin receptor): Primary myelofibrosis (ORPHA:824, very rare)
- MT-CO1 (mitochondrially encoded cytochrome c oxidase I): Genetic recurrent myoglobinuria (ORPHA:99845, frequent)
- MT-CO3 (mitochondrially encoded cytochrome c oxidase III): Genetic recurrent myoglobinuria (ORPHA:99845, frequent)
- MTHFD1 (methylenetetrahydrofolate dehydrogenase, cyclohydrolase and formyltetrahydrofolate synthetase 1): combined immunodeficiency and megaloblastic anemia with or without hyperhomocysteinemia (OMIM:617780, 2/2)
- MVK (mevalonate kinase): mevalonic aciduria (OMIM:610377, 1/1)
- MYC (MYC proto-oncogene, bHLH transcription factor): Burkitt lymphoma (ORPHA:543, frequent)
- MYCN (MYCN proto-oncogene, bHLH transcription factor): Neuroblastoma (ORPHA:635, occasional)
- NSUN2 (NOP2/Sun RNA methyltransferase 2): intellectual developmental disorder, autosomal recessive 5 (OMIM:611091, 2/2)
- OBSCN (obscurin, cytoskeletal calmodulin and titin-interacting RhoGEF): Genetic recurrent myoglobinuria (ORPHA:99845, frequent)
- OCRL (OCRL inositol polyphosphate-5-phosphatase): Dent disease type 2 (OMIM:300555, 2/5); oculocerebrorenal syndrome (OMIM:309000)
- PEX2 (peroxisomal biogenesis factor 2): peroxisome biogenesis disorder 5A (Zellweger) (OMIM:614866, 1/4)
- PFKM (phosphofructokinase, muscle): glycogen storage disease VII (OMIM:232800, 1/3)
- PHOX2B (paired like homeobox 2B): Neuroblastoma (ORPHA:635, occasional)
- PIEZO1 (piezo type mechanosensitive ion channel component 1 (Er blood group)): Dehydrated hereditary stomatocytosis (ORPHA:3202, frequent)
- PIGA (phosphatidylinositol glycan anchor biosynthesis class A): Paroxysmal nocturnal hemoglobinuria (ORPHA:447, frequent)
- PIK3CG (phosphatidylinositol-4,5-bisphosphate 3-kinase catalytic subunit gamma): immunodeficiency 97 with autoinflammation (OMIM:619802, 1/1)
- PITRM1 (pitrilysin metallopeptidase 1): spinocerebellar ataxia, autosomal recessive 30 (OMIM:619405, 1/4)
- PLA2G6 (phospholipase A2 group VI): PLA2G6-related neurodegeneration, infantile-onset (ORPHA:35069, frequent)
- PLEC (plectin): Plectin-related limb-girdle muscular dystrophy R17 (ORPHA:254361, occasional)
- PNPLA2 (patatin like domain 2, triacylglycerol lipase): Neutral lipid storage disease with myopathy (ORPHA:98908, frequent)
- PSMB9 (proteasome 20S subunit beta 9): proteasome-associated autoinflammatory syndrome 6 (OMIM:620796, 1/1)
- RB1 (RB transcriptional corepressor 1): Osteosarcoma (ORPHA:668, frequent)
- RHAG (Rh associated glycoprotein): Overhydrated hereditary stomatocytosis (ORPHA:3203, occasional); Rh deficiency syndrome (ORPHA:71275, frequent)
- RHCE (Rh blood group CcEe antigens): Rh deficiency syndrome (ORPHA:71275, frequent)
- RHD (Rh blood group D antigen): Rh deficiency syndrome (ORPHA:71275, frequent)
- RPS14 (ribosomal protein S14): Myelodysplastic syndrome associated with isolated del(5q) chromosome abnormality (ORPHA:86841, frequent)
- SAT1 (spermidine/spermine N1-acetyltransferase 1): Pediatric systemic lupus erythematosus (ORPHA:93552, frequent)
- SLC19A1 (solute carrier family 19 member 1): megaloblastic anemia, folate-responsive (OMIM:601775, 1/1)
- SLC25A13 (solute carrier family 25 member 13): Neonatal intrahepatic cholestasis due to citrin deficiency (ORPHA:247598, very frequent)
- SLC4A1 (solute carrier family 4 member 1 (Diego blood group)): Southeast Asian ovalocytosis (ORPHA:98868, frequent); Dehydrated hereditary stomatocytosis (ORPHA:3202, frequent)
- SLC7A7 (solute carrier family 7 member 7): Lysinuric protein intolerance (ORPHA:470, frequent)
- SPP1 (secreted phosphoprotein 1): Pediatric systemic lupus erythematosus (ORPHA:93552, frequent)
- STAT4 (signal transducer and activator of transcription 4): Pediatric systemic lupus erythematosus (ORPHA:93552, frequent)
- STIM1 (stromal interaction molecule 1): Stormorken syndrome (OMIM:185070, 3/3)
- TCIRG1 (T cell immune regulator 1, ATPase H+ transporting V0 subunit a3): autosomal recessive osteopetrosis 1 (OMIM:259700, 1/1)
- TET2 (tet methylcytosine dioxygenase 2): Primary myelofibrosis (ORPHA:824, very rare)
- TOMM7 (translocase of outer mitochondrial membrane 7): Garg-Mishra progeroid syndrome (OMIM:620601, 1/1)
- TP53 (tumor protein p53): Osteosarcoma (ORPHA:668, frequent)
- USB1 (U6 snRNA biogenesis phosphodiesterase 1): poikiloderma with neutropenia (OMIM:604173, 5/6)
- VPS13A (vacuolar protein sorting 13 homolog A): VPS13A-related neurodegenerative disease (OMIM:200150, 1/2); Choreoacanthocytosis (ORPHA:2388, very rare)
- XK (X-linked Kx blood group antigen, Kell and VPS13A binding protein): XK-related neurodegenerative disease (OMIM:300842, 10/11)
- ZNFX1 (zinc finger NFX1-type containing 1): immunodeficiency 91 and hyperinflammation (OMIM:619644, 10/15)

Phenotype: Increased circulating lactate dehydrogenase concentration
An elevated level of the enzyme lactate dehydrogenase in the blood circulation.
Identifier: HP:0025435
Synonyms: Increased circulating LDH concentration; Increased lactate dehydrogenase level
Parent terms: is a Abnormal circulating lactate dehydrogenase concentration
